# nuclear pore central transport channel

Organism: Sus scrofa
Source: Gene Ontology annotations
Aspect: cellular component
Evidence codes: IBA biological aspect of ancestor

The central substructure of the nuclear pore complex (NPC), through which nucleocytoplasmic transport of RNAs, proteins and small molecules occurs. The central transport channel is filled with FG-nucleoporins, which form a selective barrier and provide a series of binding sites for transporter proteins. Characterized S. cerevisiae FG-nucleoporins include Nup159p, Nup145Np, Nup116p, Nup100p, Nsp1p, Nup57p, Nup49p, Nup42p, Nup53p, Nup59p/Asm4p, Nup60p and Nup1. Characterized vertebrate FG-nucleoporins include Nup214, Nup98, Nup62, Nup54, Nup58/45, NLP1, and Nup153.

Genes annotated directly: part of, IBA (5):
NUP35 NXT2 NUTF2 NXT1 NUP62

Identifier: GO:0044613
Synonyms: nuclear pore central channel; nuclear pore central plug; nuclear pore transport channel
Parent terms: is a nuclear protein-containing complex; part of nuclear pore
